Organism: Danio rerio
Source: Alliance of Genome Resources disease annotations
Evidence codes: IEA electronic annotation

Associated genes (1):
- pros1 (protein S): implicated via orthology, IEA based on PROS1 (Hsa)

Disease: autosomal dominant thrombophilia due to protein S deficiency
A protein S deficiency characterized by reduced serum protein S levels and recurrent venous thrombosis that has material basis in heterozygous mutation in the PROS1 gene on chromosome 3q11.1.
Identifier: DOID:0111900
Synonyms: hereditary thrombophilia due to protein S deficiency, autosomal dominant; THPH5
Parent terms: is a autosomal dominant disease; is a protein S deficiency
